KYSE-150
Homo sapiens, Harmonizome dataset COSMIC Cell Line Gene CNV Profiles

Human esophageal squamous cell carcinoma cell line; established from the poorly differentiated esophageal squamous cell carcinoma resected from upper (cervical) esophagus of a 49-year-old Japanese woman after receiving radiotherapy. (BRENDA Tissue and Enzyme Source Ontology, BTO_0002427)

Set type: cell line
Association: gene-cell line associations by copy number variation of gene across cell lines
Measurement: copy number variation by microarray

High copy number (22):
- SNORA16B (small nucleolar RNA, H/ACA box 16B)
- MIR3122 (microRNA 3122)
- NENF (neudesin neurotrophic factor)
- ATF3 (activating transcription factor 3)
- PACC1 (proton activated chloride channel 1)
- GARIN4 (golgi associated RAB2 interactor family member 4)
- PPP2R5A (protein phosphatase 2 regulatory subunit B'alpha)
- DTL (denticleless E3 ubiquitin protein ligase adapter)
- INSL4 (insulin like 4)
- RLN2 (relaxin 2)
- RLN1 (relaxin 1)
- IL33 (interleukin 33)
- UHRF2 (ubiquitin like with PHD and ring finger domains 2)
- TPD52L3 (TPD52 like 3)
- CD274 (CD274 molecule)
- PDCD1LG2 (programmed cell death 1 ligand 2)
- PLGRKT (plasminogen receptor with a C-terminal lysine)
- RANBP6 (RAN binding protein 6)
- MIR4665 (microRNA 4665)
- ERMP1 (endoplasmic reticulum metallopeptidase 1)
- BRD10 (bromodomain containing 10)
- MLANA (melan-A)
